Phenotype: Crescentic glomerulonephritis
Species: Homo sapiens
Database: Human Phenotype Ontology gene annotations
Description: A type of extracapillary glomerulonephritis characterized by the formation of crescent-like cellular proliferation.
Identifier: HP:0008653
Parent terms: is a Glomerulonephritis

Genes with this phenotype in their diseases (1):
- COPA (coat protein complex I subunit alpha): autoimmune interstitial lung disease-arthritis syndrome (OMIM:616414, 2/4)
